# arsonoacetate metabolic process

Organism: Homo sapiens
Source: Gene Ontology annotations
Aspect: biological process
Evidence codes: IBA biological aspect of ancestor; IDA direct assay

The chemical reactions and pathways involving arsonoacetate, a synthetic, organic compound containing a single arsenic atom. Arsonoacetate and other arsenic containing compounds are used in agricultural applications as animal feed additives, cotton defoliants and post-emergence grass herbicides.

Genes annotated directly (2):
- AS3MT (arsenite methyltransferase): involved in, IDA PMID:25997655; IBA
- HEMK2 (HemK methyltransferase 2, ETF1 glutamine and histone H4 lysine): involved in, IDA PMID:25997655

Identifier: GO:0018872
Synonyms: arsonoacetate metabolism
Parent terms: is a xenobiotic metabolic process; is a carboxylic acid metabolic process
